Organism: Rattus norvegicus
Source: Gene Ontology annotations
Aspect: biological process
Further genes annotated only to more specific terms: 740
Evidence codes: IBA biological aspect of ancestor; IDA direct assay; IEA electronic annotation; IMP mutant phenotype; ISO sequence orthology; ISS sequence or structural similarity; TAS traceable author statement

Genes annotated directly (19):
- Piezo1 (piezo-type mechanosensitive ion channel component 1): acts upstream of or within, ISO | involved in, ISS; ISO
- Chrng (cholinergic receptor nicotinic gamma subunit): involved in, IDA PMID:22461452
- Panx3 (pannexin 3): involved in, IEA; IBA
- Chrna1 (cholinergic receptor nicotinic alpha 1 subunit): involved in, IDA PMID:22461452
- Fxyd2 (FXYD domain-containing ion transport regulator 2): involved in, IDA PMID:12626497
- P2rx5 (purinergic receptor P2X 5): involved in, TAS PMID:12135987
- Fxyd4 (FXYD domain-containing ion transport regulator 4): involved in, IDA PMID:12626497
- Chrnd (cholinergic receptor nicotinic delta subunit): involved in, IDA PMID:22461452
- Chrne (cholinergic receptor nicotinic epsilon subunit): involved in, IDA PMID:22461452
- Pkd1l3 (polycystin 1 like 3, transient receptor potential channel interacting): involved in, ISO
- Tmem63c (transmembrane protein 63c): involved in, ISO
- Slc24a3 (solute carrier family 24 member 3): involved in, IDA PMID:11294880
- P2rx4 (purinergic receptor P2X 4): involved in, IDA PMID:16282518
- Panx1 (Pannexin 1): involved in, IEA; IBA; ISO
- Scn4a (sodium voltage-gated channel alpha subunit 4): involved in, IMP PMID:20926383
- Chrna7 (cholinergic receptor nicotinic alpha 7 subunit): involved in, IDA PMID:16282518
- Panx2 (pannexin 2): involved in, IEA; IBA
- Slc47a1 (solute carrier family 47 member 1): involved in, IMP PMID:17047166
- Chrnb1 (cholinergic receptor nicotinic beta 1 subunit): involved in, IDA PMID:22461452; IEA; ISO

Genes annotated directly: acts upstream of or within, ISO | involved in, ISO (4):
- Trpm3 (transient receptor potential cation channel, subfamily M, member 3)
- Grin1 (glutamate ionotropic receptor NMDA type subunit 1)
- Hcn4 (hyperpolarization activated cyclic nucleotide-gated potassium channel 4)
- Piezo2 (piezo-type mechanosensitive ion channel component 2)

Genes annotated directly: involved in, IEA (32):
- Atp7a (ATPase copper transporting alpha)
- Atp7b (ATPase copper transporting beta)
- Slc30a1 (solute carrier family 30 member 1)
- Slc30a10 (solute carrier family 30, member 10)
- Slc30a2 (solute carrier family 30 member 2)
- Slc30a3 (solute carrier family 30 member 3)
- Slc30a4 (solute carrier family 30 member 4)
- Slc30a5 (solute carrier family 30 member 5)
- Slc30a6 (solute carrier family 30 member 6)
- Slc30a7 (solute carrier family 30 member 7)
- Slc30a8 (solute carrier family 30 member 8)
- Slc30a9 (solute carrier family 30 member 9)
- Slc41a1 (solute carrier family 41 member 1)
- Slc41a2 (solute carrier family 41 member 2)
- Slc41a3 (solute carrier family 41, member 3)
- Slc5a1 (solute carrier family 5 member 1)
- Slc5a4 (solute carrier family 5 member 4)
- Slc5a4b (solute carrier family 5 (neutral amino acid transporters, system A), member 4b)
- Slc9a1 (solute carrier family 9 member A1)
- Slc9a2 (solute carrier family 9 member A2)
- Slc9a3 (solute carrier family 9 member A3)
- Slc9a4 (solute carrier family 9 member A4)
- Slc9a5 (solute carrier family 9 member A5)
- Slc9a6 (solute carrier family 9 member A6)
- Slc9a7 (solute carrier family 9 member A7)
- Slc9a8 (solute carrier family 9 member A8)
- Slc9a9 (solute carrier family 9 member A9)
- Slc9b1 (solute carrier family 9 member B1)
- Slc9b2 (solute carrier family 9 member B2)
- Slc9c1 (solute carrier family 9 member C1)
- Slc9c2 (solute carrier family 9, member C2 (putative))
- Slc9d1 (solute carrier family 9 member D1)

Genes annotated directly: involved in, IEA; ISO (5):
Pkd2l1, Cnga3, Calhm1, Cngb1, Cngb3

Genes annotated directly: acts upstream of or within, ISO (11):
- Slc22a1 (solute carrier family 22 member 1)
- P2rx7 (purinergic receptor P2X 7)
- Mmgt1 (membrane magnesium transporter 1)
- Slc22a2 (solute carrier family 22 member 2)
- Asic3 (acid sensing ion channel subunit 3)
- P2rx3 (purinergic receptor P2X 3)
- Grin2b (glutamate ionotropic receptor NMDA type subunit 2B)
- Chrna9 (cholinergic receptor nicotinic alpha 9 subunit)
- Asic1 (acid sensing ion channel subunit 1)
- Stim1 (stromal interaction molecule 1)
- Asic2 (acid sensing ion channel subunit 2)

GO term: monoatomic cation transport
The directed movement of a monoatomic cation, into, out of or within a cell, or between cells, by means of some agent such as a transporter or pore. Monatomic cations (also called simple cations) are positively charged ions consisting of exactly one atom.
Identifier: GO:0006812
Parent terms: is a monoatomic ion transport
Child terms with annotated genes: metal ion transport (659); monoatomic cation transmembrane transport (674)
